neutrophil-mediated killing of fungus
Mus musculus, Gene Ontology annotations

The directed killing of a fungal cell by a neutrophil.

Identifier: GO:0070947
Synonyms: neutrophil mediated killing of fungus
Parent terms: is a neutrophil-mediated killing of symbiont cell; part of defense response to fungus
Aspect: biological process
Evidence codes: IDA direct assay; IEA electronic annotation; IMP mutant phenotype; ISO sequence orthology; ISS sequence or structural similarity

Genes annotated directly (5):
- Cxcl1 (C-X-C motif chemokine ligand 1): acts upstream of positive effect, IDA PMID:10725737
- Mpo (myeloperoxidase): involved in, ISS; IEA; ISO
- Ncf1 (neutrophil cytosolic factor 1): acts upstream of or within, IMP PMID:11907569
- Elane (elastase, neutrophil expressed): acts upstream of or within, IMP PMID:11907569 | involved in, ISS; IEA; ISO
- Arg1 (arginase, liver): involved in, IEA
